# Mucolipidosis

Organism: Homo sapiens
Source: Harmonizome dataset DISEASES Text-mining Gene-Disease Association Evidence Scores 2025
Set type: disease
Association: gene-disease associations from automated text-mining of biomedical literature
Measurement: association by text-mining

A lysosomal storage disease that is characterized by a deficiency of the enzyme alpha-N -acetyl neuraminidase (sialidase). (Human Disease Ontology, DOID_3343)

Genes (349):
MCOLN1, GNPTAB, GNPTG, NEU1, MCOLN3, MCOLN2, CTSA, NEU4, NAGPA, NPC1, NEU3, TPCN2, TFEB, LAMP1, NEU2, M6PR, CLN3, GLB1, PSAP, CTSD, NPC2, NAGLU, ARSB, SMPD1, GALNS,
FUCA1, CLN6, PPT1, IDUA, MBTPS1, PIKFYVE, FUCA2, LAMP2, GLA, CLCN7, ARSA, CTSS, OGA, HGSNAT, GM2A, TPCN1, SYT7, MAN2C1, IGF2R, CTSB, CLN5, CSTB, SUMF1, IDS, TRPC1,
VAC14, TRPV6, MANBA, TRPM1, GALC, MAN2B1, SORT1, FIG4, TRPC3, SLC17A5, TRPM6, CTNS, TRPV4, TRPV5, ATP13A2, GUSB, TRPA1, TRPV2, DNAH8, SGSH, TRPM3, PKD2, TRPV1, ASAH1, CLN8,
TRPM7, TRPM4, TRPC6, TRPV3, TRPM5, TMEM163, NHLRC1, KCTD7, PKD2L1, PKD2L2, TRPC4, TMEM175, HSPA8, TPP1, SNCA, DPAGT1, ARL5B, VAMP7, TRPC5, SQSTM1, MTOR, TRPM8, PDCD6, CHIT1, PKD1,
CTSL, SI, MGAM, CALM3, TRPM2, STIM1, VPS33A, STAG1, SCARB2, SLC30A2, CTSK, CALML4, CALML6, CALML3, CALML5, OSTM1, SLC39A14, ARF6, ITPR3, UGCG, TFE3, RAB5A, EEA1, ITPR1, BECN1,
EPM2A, MFSD8, TBC1D15, GABARAPL2, DNAJC5, BORCS6, ULK1, HEXD, DNAJB1, AGA, HTT, VPS16, LIPA, AP4E1, SLC38A9, CIDEB, P2RX4, TPM3, PSEN1, GABARAPL1, APP, KCNC1, CTSF, ORAI1, SLC30A3,
GAST, NAGA, MAP1A, SLC66A1, ATG5, ATG7, VDAC1, GOSR2, SLC30A4, STARD3, PIK3R4, MCU, RYR1, CTSC, TFRC, MAP1S, NUDT9, SLC30A5, PIP4P1, CAMKK2, USH1C, GBA2, MAP1B, ATN1, RAB11A,
SLC11A2, MFSD6L, CTSH, PLEKHM1, SNX14, ARL8B, OSBP, VPS35, SLC30A1, ZFYVE27, RAB7A, SLC30A6, ELN, GNS, VPS39, SDCBP, SNAP29, SPG11, CFTR, STEAP3, SNX2, VTI1B, PIK3C3, RYR2, ALB,
CLCN3, YIF1A, ATG12, ANK1, FYCO1, RHEB, CALB1, RRAGC, CANX, CCDC154, PKD1L3, PRKD1, TMEM106B, EGF, ZNF808, VPS11, PPT2, SLC39A8, TFEC, ZFYVE26, GABARAP, CTSZ, WIPI1, MAG, IGF2,
WIPI2, UVRAG, GRN, VPS18, CCDC163, CD63, AKT1, CLRN1, PRKN, STX4, SNX1, UNKL, GAPDH, SLC30A9, ATP6V1A, CLCN6, STX17, GGA2, PLIN3, TMEM192, ATG13, ATG14, INS, PSAPL1, VAPA,
GNE, CHMP2B, GAMT, ANK3, SCPEP1, SYNJ1, VPS4A, RILP, PI4K2A, A4GALT, ATP1B4, LDLR, BORCS8, RRAGA, SEC13, TYROBP, MOGS, STX7, GAA, CACNA1A, NMB, RTP1, PXDNL, SC5D, CATSPERD,
PXDN, ADSL, PTH, OCRL, HSPA4, PINK1, ANK2, SNAP23, TYRP1, ATG16L1, CATSPER4, SLC9A5, KCNG2, POLR3A, FIS1, PRDM8, NDUFA12, ACTB, MICU1, MFN2, KCNQ2, RB1CC1, LRRK2, HYAL1, ZFYVE1,
GRAMD1B, CHRNB2, TUBB4A, SLC25A37, BCKDHB, POLR3B, VAMP8, VPS26A, RASA1, CATSPER3, EFNA5, PLEK2, NGLY1, GOLGA2, TGFB1, RYR3, PLEK, ANTXR2, LGALS4, APOE, GOLPH3, KCNA3, VPS13D, WDR45, RRAGD,
CNGA4, CALR, INSR, MON1A, ZNF141, KCNK7, PNPO, ZKSCAN3, MCUR1, PTCRA, ATP12A, SPATS1, ASB7, ATP4A, NDST3, VPS4B, TLR4, MYH14, TSC2, PNPLA6, NCAN, HGS, ST8SIA5, GOLIM4
